Organism: Mus musculus
Source: Gene Ontology annotations
Aspect: biological process
Evidence codes: ISO sequence orthology

Genes annotated directly (3):
- Slc43a2 (solute carrier family 43, member 2): acts upstream of or within, ISO
- Slc15a1 (solute carrier family 15 (oligopeptide transporter), member 1): involved in, ISO
- Slc43a1 (solute carrier family 43, member 1): acts upstream of or within, ISO

Further genes annotated to more specific terms (18):
Htr1b, Trh, Il1rn, Gabbr1, Npy5r, Htr6, Grm7, Prkg1, Adora1, Abat, Lep, Rgs2, Htr1a, Hrh3, Tnf, Rgs4, Il1b, Arl6ip5

GO term: negative regulation of amino acid transport
Any process that stops, prevents, or reduces the frequency, rate or extent of the directed movement of amino acids into, out of or within a cell, or between cells, by means of some agent such as a transporter or pore.
Identifier: GO:0051956
Synonyms: down regulation of amino acid transport; down-regulation of amino acid transport; downregulation of amino acid transport; negative regulation of amino acid transmembrane transport
Parent terms: is a negative regulation of amine transport; is a regulation of amino acid transport
Regulates: negatively regulates amino acid transport
Child terms with annotated genes: negative regulation of L-glutamate import across plasma membrane (2); negative regulation of glutamate secretion (9); negative regulation of gamma-aminobutyric acid secretion (6); negative regulation of glycine import across plasma membrane (2); negative regulation of L-leucine import across plasma membrane (2); negative regulation of glutamine transport (1)
